Organism: Danio rerio
Source: Gene Ontology annotations
Aspect: biological process
Evidence codes: IDA direct assay; IEA electronic annotation

Genes annotated directly (1):
- slc5a12 (solute carrier family 5 member 12): involved in, IDA PMID:17255103

Genes annotated directly: involved in, IEA (10):
si:dkey-246g23.4, slc16a1b, slc16a3a, slc16a4, slc16a5a, slc16a6a, slc16a6b, slc16a7, slc16a8, zgc:165507

Further genes annotated to more specific terms (38):
si:cabz01068815.1 pla2g3 ucp2 mfsd2ab slc5a6a slco3a1b slc16a12b pla2g1b cpt2 fabp1b.2 slc10a1 si:ch1073-513e17.1 mfsd2aa cpt1b abcd1 abcb11b fabp1b.1 abcd4 slc25a35 proca1 slco1d1 slc10a4 fabp1a slco3a1a slc51a
fabp10b rbp7a pla2g12b fabp10a slc17a5 spx slc26a5 slc5a8l rbp1.1 mpc2a abcb11a mpc1 vps18

GO term: monocarboxylic acid transport
The directed movement of monocarboxylic acids into, out of or within a cell, or between cells, by means of some agent such as a transporter or pore.
Identifier: GO:0015718
Parent terms: is a carboxylic acid transport
Child terms with annotated genes: acetate transport (1); pyruvate transport (3); phosphoenolpyruvate transport (1); bile acid and bile salt transport (8); formate transport (1); lactate transport (2); uronic acid transmembrane transport (2); biotin transport (1); creatine transmembrane transport (1); pantothenate transmembrane transport (1); fatty acid transport (22); bile acid secretion (1); nicotinate transport (1)
